# Cortical dysplasia

Organism: Homo sapiens
Source: Human Phenotype Ontology gene annotations

The presence of developmental dysplasia of the cerebral cortex.

Genes with this phenotype in their diseases (51):
- ADGRG1 (adhesion G protein-coupled receptor G1): Bilateral frontoparietal polymicrogyria (ORPHA:101070, very frequent)
- ADGRV1 (adhesion G protein-coupled receptor V1): Genetic epilepsy with febrile seizure plus (ORPHA:36387, occasional)
- ARHGAP31 (Rho GTPase activating protein 31): Adams-Oliver syndrome 1 (OMIM:100300)
- ASNS (asparagine synthetase (glutamine-hydrolyzing)): congenital microcephaly - severe encephalopathy - progressive cerebral atrophy syndrome (OMIM:615574)
- ASPM (assembly factor for spindle microtubules): microcephaly 5, primary, autosomal recessive (OMIM:608716, occasional)
- ATP6V0A1 (ATPase H+ transporting V0 subunit a1): neurodevelopmental disorder with epilepsy and brain atrophy (OMIM:619971, 1/2)
- B4GAT1 (beta-1,4-glucuronyltransferase 1): muscular dystrophy-dystroglycanopathy (congenital with brain and eye anomalies), type A13 (OMIM:615287)
- COL3A1 (collagen type III alpha 1 chain): polymicrogyria with or without vascular-type Ehlers-Danlos syndrome (OMIM:618343, 1/1)
- COL4A1 (collagen type IV alpha 1 chain): brain small vessel disease 1 with or without ocular anomalies (OMIM:175780)
- CPA6 (carboxypeptidase A6): Genetic epilepsy with febrile seizure plus (ORPHA:36387, occasional)
- CUL4B (cullin 4B): intellectual developmental disorder, X-linked, syndromic, Cabezas type (OMIM:300354, occasional)
- DDX3X (DEAD-box helicase 3 X-linked): X-linked intellectual disability-hypotonia-movement disorder syndrome (ORPHA:457260, occasional)
- DLL1 (delta like canonical Notch ligand 1): neurodevelopmental disorder with nonspecific brain abnormalities and with or without seizures (OMIM:618709, 3/15)
- DOT1L (DOT1 like histone lysine methyltransferase): Nil-Deshwar neurodevelopmental syndrome (OMIM:621265, 1/7)
- FGF13 (fibroblast growth factor 13): Genetic epilepsy with febrile seizure plus (ORPHA:36387, occasional)
- FGFR1 (fibroblast growth factor receptor 1): encephalocraniocutaneous lipomatosis (OMIM:613001)
- FIG4 (FIG4 phosphoinositide 5-phosphatase): Bilateral parasagittal parieto-occipital polymicrogyria (ORPHA:208441, very frequent)
- FRYL (FRY like transcription coactivator): Pan-Chung-Bellen syndrome (OMIM:621049, 1/14)
- GABRD (gamma-aminobutyric acid type A receptor subunit delta): Genetic epilepsy with febrile seizure plus (ORPHA:36387, occasional)
- GABRG2 (gamma-aminobutyric acid type A receptor subunit gamma2): Genetic epilepsy with febrile seizure plus (ORPHA:36387, occasional)
- GPSM2 (G protein signaling modulator 2): Chudley-McCullough syndrome (ORPHA:314597, frequent)
- HCN1 (hyperpolarization activated cyclic nucleotide gated potassium channel 1): Genetic epilepsy with febrile seizure plus (ORPHA:36387, occasional)
- HSD17B4 (hydroxysteroid 17-beta dehydrogenase 4): d-bifunctional protein deficiency (OMIM:261515)
- IFNG (interferon gamma): Tuberous sclerosis complex (ORPHA:805, very frequent)
- KIF2A (kinesin family member 2A): complex cortical dysplasia with other brain malformations 3 (OMIM:615411)
- KIF5C (kinesin family member 5C): complex cortical dysplasia with other brain malformations 2 (OMIM:615282)
- MTOR (mechanistic target of rapamycin kinase): Focal Cortical Dysplasia of Taylor (OMIM:607341)
- NEDD4L (NEDD4 like E3 ubiquitin protein ligase): periventricular nodular heterotopia 7 (OMIM:617201, 1/7)
- PRRT2 (proline rich transmembrane protein 2): Genetic epilepsy with febrile seizure plus (ORPHA:36387, occasional)
- RTTN (rotatin): Microcephalic cortical malformations-short stature due to RTTN deficiency (ORPHA:468631, occasional)
- SCN1A (sodium voltage-gated channel alpha subunit 1): Genetic epilepsy with febrile seizure plus (ORPHA:36387, occasional)
- SCN1B (sodium voltage-gated channel beta subunit 1): Genetic epilepsy with febrile seizure plus (ORPHA:36387, occasional)
- SCN2A (sodium voltage-gated channel alpha subunit 2): Genetic epilepsy with febrile seizure plus (ORPHA:36387, occasional)
- SCN9A (sodium voltage-gated channel alpha subunit 9): Genetic epilepsy with febrile seizure plus (ORPHA:36387, occasional)
- SIN3A (SIN3 transcription regulator family member A): chromosome 15q24 deletion syndrome (OMIM:613406, 3/12)
- SLC12A2 (solute carrier family 12 member 2): Delpire-McNeill syndrome (OMIM:619083)
- SLC32A1 (solute carrier family 32 member 1): Genetic epilepsy with febrile seizure plus (ORPHA:36387, occasional)
- SLC35A2 (solute carrier family 35 member A2): SLC35A2-CDG (ORPHA:356961, very rare)
- SNAP29 (synaptosome associated protein 29): CEDNIK syndrome (OMIM:609528, 4/4)
- SNAPIN (SNAP associated protein): neurodevelopmental disorder with structural brain abnormalities and craniofacial abnormalities (OMIM:621393, 1/1)
- STX1B (syntaxin 1B): Genetic epilepsy with febrile seizure plus (ORPHA:36387, occasional)
- TRA2B (transformer 2 beta homolog): Ramond-Elliott neurodevelopmental syndrome (OMIM:621421, 1/11)
- TSC1 (TSC complex subunit 1): Tuberous sclerosis complex (ORPHA:805, very frequent); Focal Cortical Dysplasia of Taylor (OMIM:607341)
- TSC2 (TSC complex subunit 2): Tuberous sclerosis complex (ORPHA:805, very frequent); Focal Cortical Dysplasia of Taylor (OMIM:607341)
- TUBB (tubulin beta class I): complex cortical dysplasia with other brain malformations 6 (OMIM:615771, 1/3)
- TUBB2A (tubulin beta 2A class IIa): complex cortical dysplasia with other brain malformations 5 (OMIM:615763)
- TUBB2B (tubulin beta 2B class IIb): Polymicrogyria due to TUBB2B mutation (ORPHA:300573, very frequent)
- TUBB3 (tubulin beta 3 class III): complex cortical dysplasia with other brain malformations 1 (OMIM:614039)
- UPB1 (beta-ureidopropionase 1): Beta-ureidopropionase deficiency (ORPHA:65287, occasional)
- VPS37A (VPS37A subunit of ESCRT-I): Autosomal recessive spastic paraplegia type 53 (ORPHA:319199, very rare)
- YY1 (YY1 transcription factor): Gabriele de Vries syndrome (OMIM:617557, 1/10)

Genes in whose patients this phenotype was looked for and not seen (1):
- RNU4-2 (RNA, U4 small nuclear 2): neurodevelopmental disorder with hypotonia, brain anomalies, distinctive facies, and absent language (OMIM:620851, 0/45)

Further genes annotated to more specific terms (13):
- COPB2 (coat protein complex I subunit beta 2)
- NPRL3 (NPR3 like, GATOR1 complex subunit)
- NUP133 (nucleoporin 133)
- AKT3 (AKT serine/threonine kinase 3)
- PIK3CA (phosphatidylinositol-4,5-bisphosphate 3-kinase catalytic subunit alpha)
- NPRL2 (NPR2 like, GATOR1 complex subunit)
- DYNC1H1 (dynein cytoplasmic 1 heavy chain 1)
- DEPDC5 (DEP domain containing 5, GATOR1 subcomplex subunit)
- CNTNAP2 (contactin associated protein 2)
- SCO2 (synthesis of cytochrome C oxidase 2)
- SCN3A (sodium voltage-gated channel alpha subunit 3)
- POMT1 (protein O-mannosyltransferase 1)
- SIN3B (SIN3 transcription regulator family member B)

Identifier: HP:0002539
Synonyms: Neocortical dysplasia
Parent terms: is a Abnormal cerebral cortex morphology
Child terms with annotated genes: Frontoparietal cortical dysplasia (1); Focal cortical dysplasia (17); Mild malformation of cortical development (2)
